Organism: Homo sapiens
Source: DSigDB
Evidence: text mining of abstracts

Genes named with it (72):
- ABCA1 (ATP binding cassette subfamily A member 1): PMID 21199332, 23659910, 24563432, 24720857, 24845381, 23590633
- ACE (angiotensin I converting enzyme): PMID 20233184, 23494997, 20111697, 20111697, 21377646, 20732395
- ACHE (acetylcholinesterase (Yt blood group)): PMID 20197118, 21529127, 21715421, 23666009, 21142739, 22382481
- ACKR5 (atypical chemokine receptor 5): PMID 25020877, 21131172, 23390999, 24560879, 25059038, 24097799
- AFP (alpha fetoprotein): PMID 20098000, 20454910, 23800233, 19489680, 24791850, 24138700
- AGT (angiotensinogen): PMID 22984250, 20172009, 24041923, 20955746, 21498026, 23393607
- ALB (albumin): PMID 20228241, 21315557, 24456050, 24354770, 24688174, 23150025
- ARSD (arylsulfatase D): PMID 21359519, 21106024, 22854830, 20153212, 21058470
- ATP8A2 (ATPase phospholipid transporting 8A2): PMID 21818574, 21848224, 24379908, 22745070, 22209615
- AWAT2 (acyl-CoA wax alcohol acyltransferase 2): PMID 21993239, 24023827, 22532873, 23746857, 23509664, 22162783
- BBS9 (Bardet-Biedl syndrome 9): PMID 21439118, 22387102, 21322943, 24140449, 24013191, 20369493
- BCL2 (BCL2 apoptosis regulator): PMID 22466850, 24602387, 25002946, 20610922, 24394146
- CASP3 (caspase 3): PMID 22466850, 24912029, 20042271, 21057164, 24397138, 24912633
- CBS (cystathionine beta-synthase): PMID 21460135, 21788229, 22186991, 22162783, 21838575
- CD34 (CD34 molecule): PMID 20546200, 23011779, 24160344, 22186885, 22771675, 21777942
- CDT1 (chromatin licensing and DNA replication factor 1): PMID 23212563, 21351448, 21351448, 24166085, 22056557, 22764578
- CYP2C8 (cytochrome P450 family 2 subfamily C member 8): PMID 19948945, 24046330, 20158595, 20540693, 24025984, 23988488
- CYREN (cell cycle regulator of NHEJ): PMID 23096190, 23668479, 23892103, 24694145, 20938787, 20207745
- DES (desmin): PMID 21496015, 20403047, 23607247, 21822202, 21273807, 25002946
- DGCR (DiGeorge syndrome chromosome region): PMID 22943263, 21523890, 20698376, 22075319, 20304583
- DHX8 (DEAH-box helicase 8): PMID 20096284, 21131122, 21346365, 21346365, 19900440
- EDN1 (endothelin 1): PMID 22974823, 22974823, 21587116, 21512444, 23942766, 23942766
- F3 (coagulation factor III, tissue factor): PMID 21890644, 22192154, 20589312, 23702352, 23702352, 24341018
- F5 (coagulation factor V): PMID 20175061, 24612313, 23411869, 20690100, 23696465, 24756562
- F9 (coagulation factor IX): PMID 20400891, 24034499, 22664295, 21802315, 20589312, 20589312
- GALP (galanin like peptide): PMID 24565715, 21220472, 23494529, 24031715, 22764578, 24048439
- GCG (glucagon): PMID 25005062, 24601880, 24601880, 23194643, 23194643
- GJA1 (gap junction protein alpha 1): PMID 22936646, 20805582, 24922961, 24922961, 21157921, 23787003
- GPX1 (glutathione peroxidase 1): PMID 20179893, 22629003, 24988846, 25054106, 23426106
- HBA1 (hemoglobin subunit alpha 1): PMID 25047738, 21822202, 24160344, 20473743, 22796119
- HBB (hemoglobin subunit beta): PMID 23814996, 21993841, 23042191, 21474707, 21378583, 22314692
- IGLL1 (immunoglobulin lambda like polypeptide 1): PMID 24825157, 20651193, 21054901, 24919606, 20843631, 24507994
- IGLL2P (immunoglobulin lambda like polypeptide 2, pseudogene): PMID 19933224, 22054223, 20703453, 21414955, 24169323, 21890525
- IL10 (interleukin 10): PMID 23390999, 20664821, 21199676, 24097799, 23201926, 21609599
- IL6 (interleukin 6): PMID 22306617, 22230609, 22421373, 24956826, 23263502, 23833374
- INS (insulin): PMID 23940301, 24235799, 24864582, 23608838, 20674567, 22256676
- IRF6 (interferon regulatory factor 6): PMID 24956826, 21199676, 20238486, 23201926, 24720857, 21640201
- ISYNA1 (inositol-3-phosphate synthase 1): PMID 25077365, 23820077, 23263502, 25016490, 22727844, 25054106
- JAK2 (Janus kinase 2): PMID 23425079, 22272554, 23489453, 20349727, 24228589
- KDR (kinase insert domain receptor): PMID 22771675, 20732395, 23798347, 21095090, 22727844
- KIT (KIT proto-oncogene, receptor tyrosine kinase): PMID 25047738, 22505052, 23645292, 20610922, 24394146
- KRIT1 (KRIT1 ankyrin repeat containing): PMID 23606761, 21460135, 22308047, 21079894, 21788229, 23345294
- KRT6B (keratin 6B): PMID 24303064, 22821956, 22825279, 23816499, 22759492
- LDHA (lactate dehydrogenase A): PMID 24872404, 24999383, 20663149, 20505536, 20888584, 21609599
- MMEL1 (membrane metalloendopeptidase like 1): PMID 24887332, 23174624, 23571406, 19616825, 24145081, 21296387
- MMP2 (matrix metallopeptidase 2): PMID 20623133, 24377539, 24377539, 21646723, 24311382, 21106323
- MMP9 (matrix metallopeptidase 9): PMID 20623133, 23978304, 21646723, 21646723, 22287575, 21106323
- MPO (myeloperoxidase): PMID 22230609, 23971206, 21199676, 22575871, 21609599, 22023943
- MTHFR (methylenetetrahydrofolate reductase): PMID 20925177, 21642818, 22180713, 23884647, 19543104, 23157378
- OPTN (optineurin): PMID 23659910, 23390999, 20664821, 23687433, 24560879, 21384515
- PCNA (proliferating cell nuclear antigen): PMID 22809888, 21693384, 23636250, 23026584, 23026584, 20732395
- PLAT (plasminogen activator, tissue type): PMID 24548399, 23370490, 22361951, 21609802, 20671648, 21459610
- PLAU (plasminogen activator, urokinase): PMID 20368072, 23417125, 22361951, 23646315, 21208705, 20927649
- PLG (plasminogen): PMID 21335289, 22616472, 23891573, 23891573, 19965669, 23891134
- PLXNA3 (plexin A3): PMID 21042112, 21847520, 22645858, 23810160, 21937242, 25013560
- POMC (proopiomelanocortin): PMID 21109031, 22990404, 23815536, 22096282, 23092037, 23092037
- RHO (rhodopsin): PMID 24803155, 24576044, 23706947, 22853700, 24650556, 22686084
- S100A1 (S100 calcium binding protein A1): PMID 24680161, 23123129, 24362833, 20610922, 24394146
- SERPINB2 (serpin family B member 2): PMID 22361951, 21642818, 23978304, 19616825, 19616825, 19965669
- SLC17A5 (solute carrier family 17 member 5): PMID 20446076, 23126657, 23194005, 21418300, 21144335, 23972622
- SLC7A1 (solute carrier family 7 member 1): PMID 21111516, 21129156, 22936646, 22629003, 20112132, 25054106
- SMUG1 (single-strand-selective monofunctional uracil-DNA glycosylase 1): PMID 24031133, 23526185, 24300365, 20838303, 24809314, 24662665
- SOD1 (superoxide dismutase 1): PMID 23971206, 24213857, 22936646, 21609599, 22023943
- TENM1 (teneurin transmembrane protein 1): PMID 21330093, 22169341, 21822202, 22876658, 23120997, 24511051
- TNF (tumor necrosis factor): PMID 21092272, 23708565, 24956826, 23334383, 23390999, 20664821
- TRAF3 (TNF receptor associated factor 3): PMID 22186885, 22186885, 22186885, 20042271, 20042271, 20042271
- TRAPPC9 (trafficking protein particle complex subunit 9): PMID 21893975, 21238758, 20808070, 24803901, 20525439, 20338970
- VEGFA (vascular endothelial growth factor A): PMID 20193489, 21406415, 22306617, 20851811, 21332345, 23225320
- VIM (vimentin): PMID 23645292, 24602387, 21284251, 20667924, 20610922
- VWF (von Willebrand factor): PMID 19827106, 24587354, 20193489, 22044575, 22244569, 20959603
- XRCC1 (X-ray repair cross complementing 1): PMID 23939160, 24261366, 21070573, 23533927, 21806792, 22973869
- ZNF469 (zinc finger protein 469): PMID 22525506, 18435742, 21444167, 24262076, 20871209, 20035404

Compound: diphenhydramine
